skeletal muscle tissue growth
Gallus gallus, Gene Ontology annotations

The increase in size or mass of a skeletal muscle. This may be due to a change in the fiber number or size.

Identifier: GO:0048630
Parent terms: is a developmental growth; part of skeletal muscle tissue development
Aspect: biological process
Evidence codes: IEA electronic annotation

Genes annotated directly: involved in, IEA (4):
- VPS54 (VPS54 subunit of GARP complex)
- CHRND (cholinergic receptor nicotinic delta subunit)
- DLL1 (delta like canonical Notch ligand 1)
- CHRNA1 (cholinergic receptor nicotinic alpha 1 subunit)
